PFOCR Pathway Figure Associations 2024
Organism: Homo sapiens
Source: Harmonizome
Sets of genes/proteins extracted from pathway figures in research publications using optical character recognition, updated for 2024

## PMC10384352__F3
Review: Understanding Molecular Mechanisms of Antibody-Dependent Enhancement in Viral Infections (Pathway Figure Optical Character Recognition, )
Genes: ATG5, IRF3, LILRB1, SYK, TANK

## PMC10341567__F4
Major pathways and interactions regulated by BACE1: (A) Notch signaling pathway, (B) Amyloidogenic pathway, and (C) NFKB pathway (Pathway Figure Optical Character Recognition, )
Genes: BACE1, GSK3B, JAG1, NOTCH1

## PMC2676994__F1
Schematic model illustrating multiple signaling pathways in regulating StAR gene transcription (Pathway Figure Optical Character Recognition, )
Genes: EGF, PRL, SP1

## PMC2276649__F8
GSK-3B Targets Cdc25A for Ubiquitin-Mediated Proteolysis and GSK-3B Inactivation Correlates with Cdc25A Overproduction in Human Cancers (Pathway Figure Optical Character Recognition, )
Genes: ATM, ATR, CDC25A, GSK3B

## PMC10377333__F1
Indoleamine 2,3-Dioxygenase (IDO) Activity: A Perspective Biomarker for Laboratory Determination in Tumor Immunotherapy (Pathway Figure Optical Character Recognition, )
Genes: AHR, IDO2, KMO, KYNU, QPRT

## PMC1479816__F3
Pathways involved in mesenchymal cell proliferation and differentiation induced by G protein coupled receptors (GPCRs) (Pathway Figure Optical Character Recognition, )
Genes: GRB2, MTOR, RHO, RHOA

## PMC2626169__F1
A simplified view of the sex-determination pathway in XX animals (A) and XO animals (B) (Pathway Figure Optical Character Recognition, )
Genes: CUL2, HTRA2, SDC1, SDC2, SDC3

## PMC10816037__F1
Different signaling pathways affected by the probiotic strains with anti-obesity or anti-diabetic properties in C (Pathway Figure Optical Character Recognition, )
Genes: ACOX1, AKT1, IST1, PPARA

## PMC10875085__F2
Mechanisms for E protein-induced lung injury (Pathway Figure Optical Character Recognition, )
Genes: IL6, MYD88, NLRP3, PALS1, TLR2

## PMC11046856__F4
Crosstalk between Wnt/Beta-catenin, Notch, and TGFB signaling pathways during wound healing (Pathway Figure Optical Character Recognition, )
Genes: AXIN2, COL1A1, HES1, JAG1, SMAD3, VEGFA

## PMC10940631__F3
Compensatory relationship between the ubiquitin‒proteasome pathway and the autolysosome pathway (Pathway Figure Optical Character Recognition, )
Genes: CCND1, CDKN1A, ULK1, XIAP

## PMC10177097__F9
Effects induced by Exe plus CBD in MCF-7aro cells (Pathway Figure Optical Character Recognition, )
Genes: AR, AREG, EGR3, TFF1

## PMC10631767__F2
Associations between CCA, TAMs and TANs (Pathway Figure Optical Character Recognition, )
Genes: IL10, IL11, OSM, STAT3, VEGFA

## PMC2042178__F2
PTEN/PI3K/mTOR/STAT3 signaling involved in breast cancer stem-like cell survival and proliferation (Pathway Figure Optical Character Recognition, )
Genes: MTOR, PTEN, STAT3

## PMC2989879__F2
The RB tumour suppressor pathway in oxidative stress responses in the haematopoietic system (Pathway Figure Optical Character Recognition, )
Genes: ATM, CITED2, MT-CO2, CTNNB1, PTEN

## PMC10605176__F3
Noble gas-induced neuroprotection (Pathway Figure Optical Character Recognition, )
Genes: BAX, SOD1, TLR2, TLR4

## PMC10740485__F7
The proposed mechanism of Nrf2 in osteoporosis (Pathway Figure Optical Character Recognition, )
Genes: DCSTAMP, NFATC1, TRAF6

## PMC2180420__F9
Co-coculture system reveals the involvement of intercellular pathways as mediators of the lutropin receptor (LHR)-stimulated ERK1/2 phosphorylation in Leydig cells (Pathway Figure Optical Character Recognition, )
Genes: EGFR, FYN, GRB2

## PMC2937518__F4
Overview of predicted carbohydrate uptake and metabolism systems in bifidobacteria (Pathway Figure Optical Character Recognition, )
Genes: FOS, GAL, MIP, PTS

## PMC151800__F1
Putative interactions between relaxin receptor signaling and intrinsic NO pathway (Pathway Figure Optical Character Recognition, )
Genes: NOS3

## PMC11095605__F2
Activation and inhibition of the Wnt/Beta-catenin signaling pathway (Pathway Figure Optical Character Recognition, )
Genes: CTNNB1, IQGAP2, SFRP5, TMEM88

## PMC10389837__F3
Research Progress on the Etiology and Pathogenesis of Alzheimer's Disease from the Perspective of Chronic Stress (Pathway Figure Optical Character Recognition, )
Genes: BACE1, CDK5, CRH, GSK3B

## PMC10885697__F2
MAPKs signaling is obligatory for male reproductive function in a development-specific manner (Pathway Figure Optical Character Recognition, )
Genes: AR, EGFR, SRC

## PMC11117976__F3
NETosis in neutrophils (Pathway Figure Optical Character Recognition, )
Genes: CXCR2, TLR2, TXNIP

## PMC10266771__F1
Proposed mechanism for the regulation of NRAS mutation-driven hematopoietic malignancies involves the CBL/JAK2/RAB27B signaling axis (Pathway Figure Optical Character Recognition, )
Genes: CBL, JAK2, NRAS, RAB27B, ZDHHC9

## PMC2424295__F2
Feedback loops in NFKB signaling (Pathway Figure Optical Character Recognition, )
Genes: IRF3, MYD88, TLR4

## PMC2785495__F3
Response of heterogeneous ribonuclear proteins (hnRNP) to ionizing radiation and their involvement in DNA damage repair (Pathway Figure Optical Character Recognition, )
Genes: ATM, ATR, HNRNPK, MDM2

## PMC10887009__F4
MR suppresses gastric cancer development by inhibiting GSCSs (Pathway Figure Optical Character Recognition, )
Genes: ATG5, EGFR, RAB37

## PMC11084561__F3
Two consecutive signals are requisite for inflammasome activation (Pathway Figure Optical Character Recognition, )
Genes: AIM2, GSDMD, NLRP3

## PMC10669501__F2
Interplay of NRF2 in Kupffer cells and HSCs during the progression of chronic liver disease (Pathway Figure Optical Character Recognition, )
Genes: KEAP1, SMAD2, SMAD3, TGFBI

